Angle Closure Glaucoma
Homo sapiens, DisGeNET, curated associations

UMLS: C0017605
Class: Disease or Syndrome

Associated genes (7):
- COL11A1 (collagen type XI alpha 1 chain): score 0.40; CTD; 2 papers
- PLEKHA7 (pleckstrin homology domain containing A7): score 0.40; CTD; 2 papers
- CHAT (choline O-acetyltransferase): score 0.32; CTD; 1 papers
- GLIS3 (GLIS family zinc finger 3): score 0.32; CTD; 1 papers
- PRSS56 (serine protease 56): score 0.32; CTD; 1 papers
- FERMT2 (FERM domain containing kindlin 2): score 0.31; CTD; 1 papers
- EPDR1 (ependymin related 1): score 0.31; CTD; 1 papers
